Organism: Danio rerio
Source: FishEnrichr library GO Biological Process 2018
Set type: genes annotated to a Gene Ontology biological process

Genes (9):
gc2, gucy2ca, gucy2d, gucy2f, gucy2g, npr1a, npr2, si:ch73-139e5, si:dkey-37g12

Gene list: cyclic nucleotide metabolic process (GO:0009187)
